adenyl-nucleotide exchange factor activity
Xenopus tropicalis, Gene Ontology annotations

Binds to and stimulates the hydrolysis and exchange of adenyl nucleotides by other proteins.

Identifier: GO:0000774
Parent terms: is a ATPase regulator activity
Aspect: molecular function
Evidence codes: IBA biological aspect of ancestor; IEA electronic annotation

Genes annotated directly (3):
- bag2 (BAG cochaperone 2): enables, IEA; IBA
- grpel2 (GrpE like 2, mitochondrial): enables, IEA; IBA
- grpel1 (GrpE-like 1, mitochondrial): enables, IEA; IBA

Genes annotated directly: enables, IBA (6):
- bag1 (BAG cochaperone 1)
- bag5 (BAG cochaperone 5)
- hspa4 (heat shock protein family A (Hsp70) member 4)
- hspbp1 (HSPA (heat shock 70kDa) binding protein, cytoplasmic cochaperone 1)
- hsph1 (heat shock protein family H (Hsp110) member 1)
- sil1 (SIL1 nucleotide exchange factor)
